OLIG1
Homo sapiens, miEAA, NPInter mature

microRNAs (10):
hsa-miR-106a-3p, hsa-miR-106b-3p, hsa-miR-142-3p, hsa-miR-15b-3p, hsa-miR-20b-3p, hsa-miR-424-3p, hsa-miR-519d-3p, hsa-miR-526b-3p, hsa-miR-5590-3p, hsa-miR-93-3p
